Organism: Macaca mulatta
Source: Gene Ontology annotations
Aspect: molecular function
Evidence codes: IBA biological aspect of ancestor; IEA electronic annotation

Genes annotated directly (3):
- EP300 (E1A binding protein p300): enables, IEA
- KAT2A: enables, IBA; IEA
- MCM3AP (minichromosome maintenance complex component 3 associated protein): enables, IEA

Genes annotated directly: enables, IBA (4):
KAT2B, KAT6A, KAT6B, KAT7

Further genes annotated to more specific terms (7):
BRD1, BRPF3, CREBBP, GTF3C4, ING4, JADE1, MEAF6

GO term: histone H3 acetyltransferase activity
Catalysis of the reaction: acetyl-CoA + histone H3 = CoA + acetyl-histone H3.
Identifier: GO:0010484
Synonyms: H3 histone acetylase activity; H3 histone acetyltransferase activity
Parent terms: is a histone acetyltransferase activity
Child terms with annotated genes: histone H3K14 acetyltransferase activity (9); histone H3K9 acetyltransferase activity (2); histone H3K18 acetyltransferase activity (2); histone H3K23 acetyltransferase activity (1); histone H3K4 acetyltransferase activity (1); histone H3K27 acetyltransferase activity (2); histone H3K122 acetyltransferase activity (1)
